# PBX1 (PBX homeobox 1)

Organism: Homo sapiens
Source: ChEA3 tissue library, retina
Content: genes co-expressed with the factor in samples of this tissue

Co-expressed genes (300):
RASGEF1B, PAPOLG, FAM117B, MRPS31P5, ZNF660, SOX5, SECISBP2, ZNF605, RIPOR2, BACH2, CNOT2, GLCCI1, UBN2, ATF7IP, ZNF713, KANSL1L, EPC1, CBR4, SCYL3, MLLT10, SENP7, NAA16, ZBTB37, SLCO5A1, QTMAN,
SRGAP3, FUT9, USP6NL, ZNF789, USP49, CXXC4, ZKSCAN7, PLEKHA1, NSUN6, MPPED2, PTBP2, ANGEL2, SHPRH, MED28, ZNF292, N4BP2, TRMT10B, MTHFD2L, ZNF195, TUT4, NR2C2, NAIP, ADGRB3, GRIK2, BCL11A,
DRAXIN, SLC4A8, TRIM33, DHX36, CHD7, MDM4, RP11-1023L17.1, CNTRL, NKTR, PDE7A, RFX3, RP3-403A15.5, ZEB1, CEP162, SNAPC3, MAPKAPK5, ZSCAN23, MAGI1, NRXN1, CRACD, MTX3, RCOR3, SYT16, GRIP1, ZNF704,
SKIDA1, TET2, CSRNP3, DDHD1, RP11-33B1.1, PGAP1, KCNK3, CCT6A3P, SRRM4, CREB1, STAG3, POU2F1, ZNF608, THSD7A, CEP97, LRCH3, GALNT8, KLHL23, NRCAM, FLVCR1, ADGRL2, ST8SIA4, ZFP62, STXBP5L, CPSF6,
ZNF678, PPIP5K2, SSBP2, CCDC88A, PHIP, ZSCAN12, NSD3, BHLHE22, MATR3, TRIM13, KIAA1958, POLR1HASP, MAML3, MTF2, EPC2, DMTF1, LCORL, MEIS1, SRSF12, NDUFAF6, ATM, KALRN, RIMBP2, GPM6A, FNTA,
N4BP2L2, TET3, UBR5, ACVR2B, ZNF891, TRDMT1, ZC3H14, TRIM71, SEMA6A, ZMYM2, PTPRZ1, ZNF141, ZEB2, FAM184B, CROCCP3, TNKS, PLCL2, CCNT2, STOX2, ATAD2B, MED13L, KMT2E, DCAF16, GPALPP1, CCDC60,
SREK1, CNTLN, ZNF454, UHRF2, PCF11, TRIM24, PDS5B, NRDE2, GRIN3A, EMSY, TRIM52, ZBTB10, CLASP2, ZSWIM5, KAT6B, IFT81, C2CD5, ANKRD20A2P, GTF2I, DET1, PLPPR1, TTC21B, CNOT6L, FOXP2, PURG,
RNPC3, RSF1, RBM48, DPY19L2P1, KLHL7, PHF14, NBPF12, ZNF140, ZNF117, RP11-159H10.1, C2orf68, ZNF767P, E2F5, GTF2IRD2B, UBXN7, KIN, MOB3B, SORCS1, TTLL7, YAF2, PTPRO, PBRM1, ROBO2, DNMT3A, ART3,
PSPC1, CARF, GPATCH2L, RSPO2, HECTD2, AMER2, HAUS3, ZNF638, ARMC8, CEP78, ILDR2, JAKMIP2, PHF20L1, ZNF354C, EFCAB7, MSL2, TOP2B, WDR72, KMT5B, MED17, TBCK, FARP1, CLK4, TRMT44, PCDHA3,
SULT1C4, PNISR, SF3B1, NKD1, NRARP, TTC23L, NUDT3, POGZ, S100PBP, ZNF620, CDH12P2, NCAM1, ADCY10P1, ZNF662, SPAST, FBXO38, ZNF84, CCDC138, MTCL3, LCOR, MBD5, PRR3, TMEM132B, PUM2, RORB,
CENPC, GREB1, RSRC2, P2RY1, LGR4, RNF144A, FUBP1, TFDP2, ZNF33B, AKT3, MYO16, USP37, SEMA6D, FRYL, LHX9, SMARCAD1, ZNF589, NOL4, HNRNPU, FAM184A, CEP68, ERV3-1, SOX4, PLXNC1, NIPBL,
RBM12B, LRRTM2, TPTE2P1, WDR19, HEYL, ZNF37BP, VASH2, DST, PRP4K, TIA1, DRC8, DACH1, MYB, ANKRD10, GUCY1A2, SEMA6C, EML4, TRMT13, PMS1, ZNF280D, CREBZF, PCNX4, STARD9, NVL, RUNX1T1
